MyD88 cascade initiated on plasma membrane
Rattus norvegicus, Reactome, Enrichment Map gene sets

Identifier: R-RNO-975871.1
Note: members projected from human orthologs

Genes (76):
- Ager (advanced glycosylation end product-specific receptor)
- App (amyloid beta precursor protein)
- Atf1 (activating transcription factor 1)
- Atf2 (activating transcription factor 2)
- Casp8 (caspase 8)
- Chuk (component of inhibitor of nuclear factor kappa B kinase complex)
- Dusp3 (dual specificity phosphatase 3)
- Dusp4 (dual specificity phosphatase 4)
- Dusp6 (dual specificity phosphatase 6)
- Dusp7 (dual specificity phosphatase 7)
- Ecsit (ECSIT signaling integrator)
- Fos (Fos proto-oncogene, AP-1 transcription factor subunit)
- Hmgb1 (high mobility group box 1)
- Hmgb1l1 (high mobility group box 1 like 1)
- Hmgb1l2 (high mobility group box 1 like 2)
- Ikbkb (inhibitor of nuclear factor kappa B kinase subunit beta)
- Ikbkg (inhibitor of nuclear factor kappa B kinase regulatory subunit gamma)
- Irak1 (interleukin-1 receptor-associated kinase 1)
- Irak2 (interleukin-1 receptor-associated kinase 2)
- Jun (Jun proto-oncogene, AP-1 transcription factor subunit)
- LOC134483981 (high mobility group protein B1-like)
- Lrrc14 (leucine rich repeat containing 14)
- Map2k3 (mitogen activated protein kinase kinase 3)
- Map2k4 (mitogen activated protein kinase kinase 4)
- Map2k6 (mitogen-activated protein kinase kinase 6)
- Map2k7 (mitogen activated protein kinase kinase 7)
- Map3k1 (mitogen-activated protein kinase kinase kinase 1)
- Map3k7 (mitogen activated protein kinase kinase kinase 7)
- Mapk1 (mitogen activated protein kinase 1)
- Mapk10 (mitogen activated protein kinase 10)
- Mapk11 (mitogen-activated protein kinase 11)
- Mapk14 (mitogen activated protein kinase 14)
- Mapk3 (mitogen activated protein kinase 3)
- Mapk7 (mitogen-activated protein kinase 7)
- Mapk8 (mitogen-activated protein kinase 8)
- Mapk9 (mitogen-activated protein kinase 9)
- Mapkapk2 (MAPK activated protein kinase 2)
- Mapkapk3 (MAPK activated protein kinase 3)
- N4bp1 (Nedd4 binding protein 1)
- Nfkb2 (nuclear factor kappa B subunit 2)
- Nfkbia (NFKB inhibitor alpha)
- Nfkbib (NFKB inhibitor beta)
- Nkiras1 (NFKB inhibitor interacting Ras-like 1)
- Nkiras2 (NFKB inhibitor interacting Ras-like 2)
- Nlrc5 (NLR family, CARD domain containing 5)
- Nlrx1 (NLR family member X1)
- Nod1 (nucleotide-binding oligomerization domain containing 1)
- Nod2 (nucleotide-binding oligomerization domain containing 2)
- Peli1 (pellino E3 ubiquitin protein ligase 1)
- Peli2 (pellino E3 ubiquitin protein ligase family member 2)
- Peli3 (pellino E3 ubiquitin protein ligase family member 3)
- Ppp2ca (protein phosphatase 2 catalytic subunit alpha)
- Ppp2cb (protein phosphatase 2 catalytic subunit beta)
- Ppp2r1a (protein phosphatase 2 scaffold subunit A alpha)
- Ppp2r1b (protein phosphatase 2 scaffold subunit A beta)
- Ppp2r5d (protein phosphatase 2, regulatory subunit B', delta)
- Rela (RELA proto-oncogene, NF-kB subunit)
- Ripk2 (receptor-interacting serine-threonine kinase 2)
- Rps27a (ribosomal protein S27a)
- Rps6ka1 (ribosomal protein S6 kinase A1)
- Rps6ka2 (ribosomal protein S6 kinase A2)
- Rps6ka3 (ribosomal protein S6 kinase A3)
- Rps6ka5 (ribosomal protein S6 kinase A5)
- S100b (S100 calcium binding protein B)
- Tab1 (TGF-beta activated kinase 1/MAP3K7 binding protein 1)
- Tab2 (TGF-beta activated kinase 1/MAP3K7 binding protein 2)
- Tab3 (TGF-beta activated kinase 1 (MAP3K7) binding protein 3)
- Traf2 (Tnf receptor-associated factor 2)
- Traf6 (TNF receptor associated factor 6)
- Ubb (ubiquitin B)
- Ubbl1 (ubiquitin B like 1)
- Ubc (ubiquitin C)
- Ube2v1l1 (ubiquitin conjugating enzyme E2 V1 like 1)
- Usp14 (ubiquitin specific peptidase 14)
- Usp18 (ubiquitin specific peptidase 18)
- Vrk3 (VRK serine/threonine kinase 3)
